Hdgf (heparin binding growth factor)
Mus musculus, TFLink, small-scale evidence

Targets (2):
- Vegfa (vascular endothelial growth factor A): inferred by curator [TRRUST]; PMID 14662017, 29087512
- Vegfb (vascular endothelial growth factor B): inferred by curator [TRRUST]; PMID 14662017, 29087512
